# nevoid basal cell carcinoma syndrome 2

Organism: Rattus norvegicus
Source: Alliance of Genome Resources disease annotations
Evidence codes: IEA electronic annotation

A nevoid basal cell carcinoma syndrome that has material basis in heterozygous mutation in the SUFU gene on chromosome 10q24.

Associated genes (1):
- Sufu (SUFU negative regulator of hedgehog signaling): implicated via orthology, IEA based on SUFU (Hsa)

Identifier: DOID:0070366
Synonyms: basal cell nevus syndrome 2; BCNS2; NBCCS2
Parent terms: is a nevoid basal cell carcinoma syndrome
